Organism: Rattus norvegicus
Source: Rat Genome Database disease ontology annotations
Evidence codes: ISO sequence orthology

Genes annotated directly (2):
- Wnt3 (Wnt family member 3): ISO PMID:14872406
- Cdx2 (caudal type homeo box 2): ISO from ClinVar PMID:25741868

Further genes annotated to more specific terms (11):
- Alg9 (ALG9, alpha-1,2-mannosyltransferase)
- Esco2 (establishment of sister chromatid cohesion N-acetyltransferase 2)
- Kat6b (lysine acetyltransferase 6B)
- Lmbr1 (limb development membrane protein 1)
- Med12 (mediator complex subunit 12)
- Rspo2 (R-spondin 2)
- Shh (sonic hedgehog signaling molecule)
- Smarca2 (SWI/SNF related BAF chromatin remodeling complex subunit ATPase 2)
- Tbx4 (T-box transcription factor 4)
- Ube3b (ubiquitin protein ligase E3B)
- Wnt7a (Wnt family member 7A)

Disease: Ectromelia
Gross hypo- or aplasia of one or more long bones of one or more limbs. The concept includes amelia, hemimelia, phocomelia, and sirenomelia.
Identifier: DOID:9000545
Synonyms: Amelia; Fused Legs and Feet; Hemimelia; Mermaid Malformation; Mermaid Syndrome; Phocomelia
Parent terms: is a Congenital Limb Deformities
Child terms with annotated genes: Ohdo syndrome (4); Laurin-Sandrow syndrome (1); hypoplastic or aplastic tibia with polydactyly (2); Schinzel type phocomelia (1); tetraamelia syndrome (2); Roberts syndrome (1); Absence of Tibia (2); Gillessen-Kaesbach-Nishimura Dysplasia (1); Amelia, Autosomal Recessive (1)
